Organism: Homo sapiens
Source: miEAA, GO Annotations indirect mature

microRNAs (243):
hsa-miR-608, hsa-miR-424-5p, hsa-miR-4515, hsa-miR-4752, hsa-miR-4330, hsa-miR-3199, hsa-miR-4756-5p, hsa-miR-940, hsa-miR-6510-5p, hsa-miR-4510, hsa-miR-4648, hsa-miR-197-5p, hsa-miR-23c, hsa-miR-8052, hsa-miR-3665, hsa-miR-3126-5p, hsa-let-7b-5p, hsa-miR-4477b, hsa-miR-765, hsa-miR-125a-5p, hsa-miR-6766-5p, hsa-miR-5685, hsa-miR-106a-5p, hsa-miR-4779, hsa-miR-5195-3p,
hsa-miR-8064, hsa-miR-4796-3p, hsa-miR-6801-5p, hsa-miR-4690-3p, hsa-miR-3190-5p, hsa-miR-215-5p, hsa-miR-6758-3p, hsa-miR-4684-3p, hsa-miR-593-3p, hsa-miR-5581-5p, hsa-miR-6752-5p, hsa-miR-3691-5p, hsa-miR-218-5p, hsa-miR-4684-5p, hsa-miR-4282, hsa-miR-4298, hsa-miR-9500, hsa-miR-3926, hsa-miR-17-5p, hsa-miR-7843-3p, hsa-miR-24-1-5p, hsa-miR-3679-5p, hsa-miR-6843-3p, hsa-miR-6770-5p, hsa-miR-195-5p,
hsa-miR-4438, hsa-miR-6878-5p, hsa-miR-4692, hsa-miR-6831-3p, hsa-miR-145-5p, hsa-miR-6511a-5p, hsa-miR-6779-3p, hsa-miR-6808-5p, hsa-miR-26b-5p, hsa-miR-4297, hsa-miR-1295b-5p, hsa-miR-5699-3p, hsa-miR-15a-5p, hsa-miR-6732-5p, hsa-miR-6835-5p, hsa-miR-4537, hsa-miR-3154, hsa-miR-3619-5p, hsa-miR-3180-3p, hsa-miR-1321, hsa-miR-6893-5p, hsa-miR-4731-3p, hsa-miR-545-3p, hsa-miR-20b-5p, hsa-miR-92a-3p,
hsa-miR-4801, hsa-miR-6752-3p, hsa-miR-10b-5p, hsa-miR-651-3p, hsa-miR-4635, hsa-miR-1912-3p, hsa-miR-3173-3p, hsa-miR-3614-3p, hsa-miR-4533, hsa-miR-6086, hsa-miR-1290, hsa-miR-133b, hsa-miR-4514, hsa-miR-6081, hsa-miR-4724-5p, hsa-miR-6133, hsa-miR-506-5p, hsa-miR-5703, hsa-miR-4516, hsa-miR-16-5p, hsa-miR-6825-3p, hsa-miR-4747-5p, hsa-miR-4649-3p, hsa-miR-6715a-3p, hsa-miR-526b-3p,
hsa-miR-155-3p, hsa-miR-6816-5p, hsa-miR-6130, hsa-miR-7977, hsa-miR-125a-3p, hsa-miR-6828-3p, hsa-miR-4768-3p, hsa-miR-7515, hsa-miR-6756-5p, hsa-miR-4434, hsa-miR-4744, hsa-miR-3180, hsa-miR-3929, hsa-miR-658, hsa-miR-497-5p, hsa-miR-485-5p, hsa-miR-4497, hsa-miR-4695-5p, hsa-miR-3148, hsa-miR-124-3p, hsa-miR-383-5p, hsa-miR-10a-5p, hsa-miR-1293, hsa-miR-6768-5p, hsa-miR-876-5p,
hsa-miR-365a-5p, hsa-miR-3160-3p, hsa-miR-130a-5p, hsa-miR-6834-5p, hsa-miR-214-3p, hsa-miR-3911, hsa-miR-7151-3p, hsa-miR-1827, hsa-miR-376b-5p, hsa-miR-4294, hsa-miR-6747-3p, hsa-miR-519d-3p, hsa-miR-23a-3p, hsa-miR-6129, hsa-miR-3132, hsa-miR-4710, hsa-miR-4696, hsa-miR-6832-5p, hsa-miR-6071, hsa-miR-455-3p, hsa-miR-6499-3p, hsa-miR-6077, hsa-miR-34a-5p, hsa-miR-6516-5p, hsa-miR-7160-5p,
hsa-miR-6124, hsa-miR-4496, hsa-miR-6715b-3p, hsa-miR-200c-5p, hsa-miR-4651, hsa-miR-6746-5p, hsa-miR-106b-5p, hsa-miR-582-5p, hsa-miR-3685, hsa-miR-5681a, hsa-miR-4786-3p, hsa-miR-1185-5p, hsa-miR-6760-5p, hsa-miR-29b-2-5p, hsa-miR-146b-3p, hsa-miR-376c-5p, hsa-miR-1910-3p, hsa-miR-21-5p, hsa-miR-371b-3p, hsa-miR-4687-5p, hsa-miR-5089-3p, hsa-miR-570-3p, hsa-miR-25-5p, hsa-miR-181c-3p, hsa-miR-363-5p,
hsa-miR-761, hsa-miR-339-5p, hsa-miR-4428, hsa-miR-6891-5p, hsa-miR-4451, hsa-miR-5690, hsa-miR-550a-3p, hsa-miR-133a-3p, hsa-miR-6818-3p, hsa-miR-4739, hsa-miR-28-5p, hsa-miR-4478, hsa-miR-6745, hsa-miR-2467-3p, hsa-miR-665, hsa-miR-892a, hsa-miR-6847-5p, hsa-miR-3609, hsa-miR-504-5p, hsa-miR-615-3p, hsa-miR-2278, hsa-miR-4483, hsa-miR-3186-5p, hsa-miR-15b-5p, hsa-miR-20a-5p,
hsa-miR-6861-5p, hsa-miR-138-1-3p, hsa-miR-3174, hsa-miR-6842-5p, hsa-miR-548ah-5p, hsa-miR-3196, hsa-miR-4722-5p, hsa-miR-3163, hsa-miR-7110-5p, hsa-miR-6776-5p, hsa-miR-1302, hsa-miR-5196-5p, hsa-miR-4421, hsa-miR-6873-5p, hsa-miR-6790-5p, hsa-miR-6730-5p, hsa-miR-216b-5p, hsa-miR-1-3p, hsa-miR-6895-3p, hsa-miR-365b-5p, hsa-miR-6838-5p, hsa-miR-548s, hsa-miR-4717-3p, hsa-miR-192-5p, hsa-miR-7106-5p,
hsa-miR-6884-5p, hsa-miR-6875-5p, hsa-miR-4509, hsa-miR-488-3p, hsa-miR-6848-3p, hsa-miR-377-5p, hsa-miR-6761-3p, hsa-miR-1276, hsa-miR-3605-5p, hsa-miR-145-3p, hsa-miR-3167, hsa-miR-8056, hsa-miR-24-2-5p, hsa-miR-93-5p, hsa-miR-23b-3p, hsa-miR-6771-5p, hsa-miR-4257, hsa-miR-6127

microRNA set: muscle thin filament tropomyosin (GO:0005862)
